GO term: dynein light chain binding
Species: Candida albicans SC5314
Database: Gene Ontology annotations
Description: Binding to a light chain of the dynein complex.
Identifier: GO:0045503
Parent terms: is a protein binding
Aspect: molecular function
Evidence codes: IBA biological aspect of ancestor

Genes annotated directly (1):
- CAALFM_CR10530WA (uncharacterized protein): enables, IBA
